# otoferlin

Organism: Homo sapiens
Source: Harmonizome dataset GeneRIF Biological Term Annotations
Set type: biological term
Association: gene-biological term associations from literature-supported statements describing functions of genes
Measurement: association by literature curation

Genes (7):
- CACNA1D (calcium voltage-gated channel subunit alpha1 D)
- DYSF (dysferlin)
- FER1L4 (fer-1 like family member 4 (pseudogene))
- MYOF (myoferlin)
- OTOF (otoferlin)
- SNAP25 (synaptosome associated protein 25)
- STX1A (syntaxin 1A)
